around
Homo sapiens, Harmonizome dataset GeneRIF Biological Term Annotations

Set type: biological term
Association: gene-biological term associations from literature-supported statements describing functions of genes
Measurement: association by literature curation

Genes (289):
ABCC1, ACHE, ACTA1, ADAMTS4, ADAMTS5, ADRB2, AGT, AGXT, AIP, ALB, ALDH2, ANGPT2, ANK1, ANK3, ANKH, APC, APOA2, APOBEC3A, AQP4, ARF6, ARSL, ATM, AURKA, AXL, BACH2,
BCLAF1, BGLAP, BMP2, BRAF, BSG, C1QA, C1QB, C1QC, C9orf72, CA2, CADM1, CCL27, CCND1, CD1C, CD47, CD52, CD68, CD72, CDC6, CDH1, CDH2, CDKN2B, CEP152, CEP57, CEP63,
CETN2, CHGA, CHIT1, CLEC4C, COL10A1, COL4A6, COL6A5, COL6A6, COMP, CPB2, CREBBP, CRP, CRYGD, CRYGS, CSF1R, CSMD1, CSTB, CTCF, CTCFL, CTSB, CTSS, CTTN, CUL1, CXCL14, CXCL8,
CYB5R3, CYP19A1, CYP2C19, CYP4V2, DIRAS3, DMD, DMP1, DOCK2, DPYD, DYNLL1, EBI3, EDN1, EGFR, EIF4E, EIF4EBP1, EIF4EBP2, EIF5B, ELMO1, EP300, ERCC1, ERCC2, F11, F2, F5, F8,
F9, FBXL21P, FGA, FH, FOXP3, FXR1, GAK, GAP43, GAS6, GATA3, GH1, GJB2, GMFB, GPI, GRB2, GRB7, GSDMA, GSDMB, GTF2H5, GUCY2D, GYPB, H2AX, H3C14, HBB, HDAC2,
HIF1A, HLA-B, HLA-C, HLA-DPA1, HLA-G, HNF4A, HOXA9, HOXD3, HRAS, HRC, HRH3, HSD17B1, HSD17B4, ICAM1, IFNA2, IFNL3, IGF1, IL13, IL17C, IL18, IL1B, IL3, IL4, INS, INSR,
IRAK3, JAK2, KAT6A, KCNH2, KCNK4, KCNQ1, KCNQ4, KDR, KIF23, KIT, KLF4, KRAS, LCT, LEP, LGALS1, LMNB1, LRP1, LRRC15, LRRK2, LYVE1, MAMLD1, MAPT, MEF2A, MEP1B, MET,
MIEN1, MLH1, MMP10, MMP2, MMP3, MMP7, MSH2, MTHFR, MYH6, NAA11, NEDD1, NES, NEWENTRY, NGFR, NHS, NOS2, NOS3, NOTCH3, NPY, NSD2, NT5E, NTRK1, OTX2, PAH, PCBP3,
PDCD5, PDE4D, PDGFB, PDIA2, PDPN, PGAP3, PHOSPHO1, PHOSPHO2, PI4KA, PLA2G5, PLAU, PLP1, PML, PNMT, PNPLA3, POLH, POLRMT, PON1, PPM1D, PPP1R1B, PRG4, PRNP, PROC, PROZ, PSD,
PSEN1, PTEN, PTPN22, PTPRC, PUM1, PUM2, RAD51, RAG2, RAN, RBM5, RBMX, REN, REST, RMRP, RPLP0, RYR2, SBSN, SEMA4D, SEPTIN11, SEPTIN7, SERPINE1, SET, SHH, SIRPA, SLC12A5,
SLC4A1, SLC7A5, SLC9A1, SNCA, SP7, SPAST, STARD3, SYP, SYPL2, TACR1, TAP1, TCAP, TERF1, TERT, TFAM, TFB2M, TFPI, TGFB1, THBD, TIMP3, TLR4, TMCO1, TNC, TNF, TNFSF10,
TNXB, TOR1A, TP53, TP53BP1, UCHL1, UFD1, UPF1, VEGFA, VHL, VTN, WDR41, XPC, ZFP36, ZNF804A
